Organism: Sus scrofa
Source: Gene Ontology annotations
Aspect: biological process
Evidence codes: IEA electronic annotation

Genes annotated directly (1):
- DACT1 (dishevelled binding antagonist of beta catenin 1): involved in, IEA

GO term: embryonic hindgut morphogenesis
The process in which the anatomical structures of the hindgut are generated and organized, during the embryonic phase.
Identifier: GO:0048619
Parent terms: is a embryonic morphogenesis; part of hindgut morphogenesis
